Organism: Homo sapiens
Source: Enrichr library BioPlex 2017
Set type: proteins that physically interact with the named protein or belong to its complex
Resource: http://bioplex.hms.harvard.edu/

Genes (47):
ADGRG5 APBA2 AURKA CD47 CDC50B COLEC12 EGFL7 EMILIN3 ENTREP3 EPHA4 EPHB1 EPHB4 F5 FAM171A2 FGFRL1 FNDC3B GLRX3 GXYLT2 HLA-DPA1 HTR2C LRRC4B LTBP1 MANSC1 PCDHA12 POM121
PPP3CA PPP3CB PPP3CC PPP3R1 PRSS23 PTPRS ST6GALNAC3 ST6GALNAC4 ST8SIA3 STBD1 STK39 TIMP3 TMEM192 TNFSF9 TNKS TOR1B UBA52 UBXN1 WNT11 WNT5B ZDHHC18 ZDHHC6

Gene set: KLRG2
